hereditary neutrophilia
Homo sapiens, GenCC gene-disease validity submissions

Identifier: MONDO:0008092

Genes (1):
- CSF3R (colony stimulating factor 3 receptor): strong (autosomal dominant, Labcorp Genetics (formerly Invitae)) PMID:19620628 PMID:26475333; supportive (autosomal dominant, Orphanet) PMID:19620628
